anti-Mullerian hormone receptor activity
Homo sapiens, Gene Ontology annotations

Combining with anti-Mullerian hormone to initiate a change in cell activity.

Identifier: GO:1990272
Parent terms: is a protein-hormone receptor activity
Aspect: molecular function
Evidence codes: IDA direct assay; IMP mutant phenotype

Genes annotated directly (1):
- AMHR2 (anti-Mullerian hormone receptor type 2): enables, IDA PMID:10854429; IMP PMID:7493017
